# aspartate family amino acid biosynthetic process

Organism: Saccharomyces cerevisiae S288C
Source: Gene Ontology annotations
Aspect: biological process
Evidence codes: IBA biological aspect of ancestor

The chemical reactions and pathways resulting in the formation of L-aspartate or any of the amino acids synthesised from it (L-asparagine, L-lysine, L-methionine, L-threonine and L-isoleucine).

Genes annotated directly (1):
- HOM6 (homoserine dehydrogenase): involved in, IBA

Further genes annotated to more specific terms (45):
LYS21, MRI1, AAT2, HOM2, MET13, HOM3, THR4, SAM2, ASN1, BAT2, ARO9, MET22, MEU1, ADI1, SPE3, SAM1, AAT1, MMF1, HSU1, LYS5, LYS4, ILV3, LYS12, MDE1, PYC2,
LYS9, UTR4, ILV1, MET12, SPE2, PYC1, MET2, BAT1, MET7, LYS2, ILV5, THR1, MET17, SPE4, STR3, ARO8, MET6, ASN2, LYS1, LYS20

Identifier: GO:0009067
Synonyms: aspartate family amino acid anabolism; aspartate family amino acid biosynthesis; aspartate family amino acid formation; aspartate family amino acid synthesis
Parent terms: is a amino acid biosynthetic process; is a proteinogenic amino acid biosynthetic process
Child terms with annotated genes: L-aspartate biosynthetic process (4); L-lysine biosynthetic process (10); L-threonine biosynthetic process (5); L-asparagine biosynthetic process (4); L-methionine biosynthetic process (26); L-isoleucine biosynthetic process (6)
